Organism: Drosophila melanogaster
Source: Alliance of Genome Resources disease annotations
Evidence codes: IEA electronic annotation

Associated genes (1):
- Tango11 (Transport and Golgi organization 11): implicated via orthology, IEA based on MFF (Hsa)

Disease: encephalopathy due to defective mitochondrial and peroxisomal fission 2
A syndrome characterized by delayed psychomotor development, severe hypotonia with inability to walk, microcephaly, and abnormal signals in the basal ganglia that has material basis in homozygous or compound heterozygous mutation in the MFF gene on chromosome 2q36.
Identifier: DOID:0060994
Synonyms: EMPF2; Leigh-like basal ganglia disease-optic atrophy-peripheral neuropathy syndrome; MFF-RELATED CONDITION; MFF-related encephalopathy due to mitochondrial and peroxisomal fission defect
Parent terms: is a autosomal recessive disease; is a Encephalopathy due to Defective Mitochondrial and Peroxisomal Fission
